ZFPM2 (zinc finger protein, FOG family member 2)
Homo sapiens, ChEA3 tissue library, muscle

Content: genes co-expressed with the factor in samples of this tissue

Co-expressed genes (300):
TNRC6C, MTUS1, TACC2, AFF1, ADCY2, MLIP, MRTFB, ZNF532, SVIL, CECR2, TBC1D4, VWA8, GPHN, KIF13A, SETBP1, KAT6B, DPF3, FHIP1A, MAP4, USP13, FILIP1, MITF, CLASP1, CPEB3, MYPN,
AC013461.1, ATXN1, MYO18B, KIF1B, KALRN, UBR3, ZXDC, LMTK2, TMCC1, PLCL1, SOX6, NRAP, KIAA0232, RPRD2, LIMCH1, INSR, RYR1, PATJ, STYXL2, ARID1B, AKAP6, DAPK2, RASGRP3, TXLNB, CMYA5,
MYO18A, TRDN, SATB1, NEU3, C10orf71, GATAD2B, CAND2, LRRC30, PLCL2, LDB3, BICRAL, KLHL33, OBSCN, MYOM2, SLC7A2, PDE4DIP, RMND5A, FBXO42, PER3, ZNF592, LONRF2, SYNE2, RILPL1, NEB, GTF2IRD2B,
KIAA1217, PCBD2, USP24, SMARCA2, FYCO1, CACNA1S, PPP2R3A, ATP2A2, NR3C2, MTMR3, PCM1, SPTB, PRKN, MYOM1, DTNA, ATP1A2, CIPC, ESR1, THRB, STAT5B, ACTN2, RALGAPA2, FOXN3, SSH2, RERE,
AMPD1, CRY2, ZNF641, JPH1, CLCN4, CAP2, DMD, ZNF423, RBM24, LDLRAD4, USP25, TNIK, MYLIP, PRKAA2, ZBTB44, MTMR10, USF3, MYBPC1, FILIP1L, CNOT4, E2F8, LARP4B, TTN, PYGO1, ANKRD39,
CEP68, DENND2C, PLA2G4C, TP63, YPEL2, CXCR6, ANK2, ANO5, FOXJ2, CLASP2, GHR, SMYD4, KLHL31, SCN4A, ALPK3, MAVS, NDUFS1, AMY2B, UBE4B, COL4A3, SLC16A10, CEP85, TUT4, TRAPPC9, DDI2,
FBXO40, EPHB1, ZFYVE26, FSD2, REV1, PFKM, RRAGD, PPARGC1B, KCNQ5, SH3RF2, PER2, RNF115, RALGPS1, ZYG11B, LMOD2, ZC3H6, HOMER2, CH17-472G23.4, EGF, B3GALNT2, DCAF5, STAG3, PPP1R3A, GCFC2, RAB21,
LRRC2, SPEG, CLIP1, TDRD3, RP11-766F14.2, FEM1A, HLF, RNF144B, KBTBD12, CASTOR3P, C1orf21, KIAA1671, TFEB, MED14, EYA4, BCL2, ABHD18, ASB4, RPS6KL1, CREBBP, ATE1, QKI, BRD10, SLC20A2, PPM1A,
SAR1B, CASZ1, HOMER1, KDM3B, PIK3C2B, KANSL3, SFMBT1, ZCCHC2, PDE7A, SEC14L5, FOXJ3, UBN2, LARGE1, TBC1D8, EEF2K, HIVEP2, PPARA, GPATCH8, FAM13C, PRDM2, MYOT, TRAK1, CLTCL1, SNX27, DGLUCY,
PPIP5K1, BACH2, OTUD7B, ZBTB16, NEO1, FAM193A, ZHX2, ZNF33A, CAMK2B, KPNA4, LMOD3, RCOR3, PDLIM3, UBE2G1, TBX15, ASB14, PRKCQ, CASTOR2, PCNT, WHAMM, GARRE1, TTC7B, TENT5C, MROH8, FBXO34,
SOS2, TNKS2, OGDH, PPM1L, ITIH6, ASB18, ZNF142, ZNF710, ELF2, DNAJC16, EEPD1, KAT2B, MINDY1, DCAF6, CTNNA3, SPDYE16, ZZEF1, CLPX, DOP1B, MVB12B, HCN1, CAMK2A, HMCN2, SLCO5A1, FHL1,
SYNPO, ATP8A1, RFX7, MLYCD, NOS1, GIGYF2, MN1, HERC1, CNNM3, CLIC5, NR1D2, VLDLR, AGO4, MAST2, ASH1L, TARS3, CCSER2, WWP1, RCSD1, ASB15, MTPAP, NT5C1A, DUSP16, RP11-213G2.3, VAPB
